BTG4 (Homo sapiens): relations recorded in MSigDB transcription factor motif sets

BTG4 has its expression controlled by CBFA2T2; CBFA2T3; CRX; FOXO4; HNF1A; MIF; RFX1; RUNX1; ZEB1; ZHX2.